Organism: Macaca mulatta
Source: Gene Ontology annotations
Aspect: biological process
Evidence codes: IEA electronic annotation

Genes annotated directly (1):
- UROD (uroporphyrinogen decarboxylase): involved in, IEA

Further genes annotated to more specific terms (8):
SLCO1B1, BLVRA, SLCO1B3, UGT1A1, HMOX1, HMOX2, ABCC2, BLVRB

GO term: porphyrin-containing compound catabolic process
The chemical reactions and pathways resulting in the breakdown of any member of a large group of derivatives or analogs of porphyrin. Porphyrin consists of a ring of four pyrrole nuclei linked each to the next at their alpha positions through a methine group.
Identifier: GO:0006787
Parent terms: is a porphyrin-containing compound metabolic process; is a tetrapyrrole catabolic process
Child terms with annotated genes: heme oxidation (2); bilirubin conjugation (1); heme catabolic process (8)
